Organism: Homo sapiens
Source: DisGeNET, all sources
Class: Mental or Behavioral Dysfunction

Score below 0.1, mostly text-mined (8):
- BDNF (brain derived neurotrophic factor)
- CNR1 (cannabinoid receptor 1)
- CRH (corticotropin releasing hormone)
- DRD2 (dopamine receptor D2)
- MAOA (monoamine oxidase A)
- SLC6A4 (solute carrier family 6 member 4)
- TPH2 (tryptophan hydroxylase 2)
- STIN2-VNTR

Disease: Emotional Disturbances
UMLS: C0013985
